Gene list: HP_CERVICAL_INSUFFICIENCY
Species: Homo sapiens
Database: MSigDB 2026.2.Hs, Human Phenotype Ontology
Description: Cervical insufficiency. A cervix that shows a painless dilation and shortening during the second trimester of pregnancy with resultant recurrent pregnancy loss or delivery is considered incompetent [PMID:17490914, PMID:20643692]
Exact source: HP:0030009

Members (6):
- COL1A1 (collagen type I alpha 1 chain)
- COL3A1 (collagen type III alpha 1 chain)
- COL5A1 (collagen type V alpha 1 chain)
- COL5A2 (collagen type V alpha 2 chain)
- PRDM5 (PR/SET domain 5)
- ZNF469 (zinc finger protein 469)
